Organism: Homo sapiens
Source: ChEA3 tissue library, upper GI
Content: genes co-expressed with the factor in samples of this tissue

Co-expressed genes (300):
PMCH, GRID2IP, RP11-178L8.4, RPSAP44, RP11-342F17.1, RP11-227H15.7, RP11-392O18.2, RP11-304F15.5, RP1-161C16.1, AC092638.1, RP11-63K6.4, RP11-692M12.5, CTD-3141N22.1, EEF1GP7, TPT1P4, RPS26P6, AC092641.2, RP11-317B17.3, AC108463.2, ITGAD, RP1-159A19.3, RPL7P26, SHBG, KRTAP4-1, TRBV7-1,
CPA6, RP11-640N20.8, GS1-184P14.2, RP11-690D19.1, CELA2B, RPSAP69, AC073109.2, TSSK4, SLC3A2, MRPL53P1, ZNF777, SLC1A5, SVOPL, NDUFS2, GLE1, C19orf38, TCP11L1, IL1RAP, EPB41L1, RBKS, EEF1DP1, TCF20, RPL29P19, GMPSP1, PDF,
MMAA, ADORA2B, NRG1, EGFR, KTI12, FZD6, ZNF770, GJA3, NCF4, AGPS, RRP9, RPL21P107, ANXA2, COL17A1, AJUBA, SCD, RP11-262H14.5, CLSTN3, FASN, AHCY, PRNP, VAX2, WNT7B, RP11-434D2.11, TENT4A,
PADI3, TMEM54, VOPP1, CCT3, SUSD2, HOXD11, TSSK6, OAS3, NEK2P4, RPS26P13, KCNJ5-AS1, SMG8, SLC9A3P2, TYSND1, CCT8P1, DLX3, WNT3A, CDH3, GEMIN8P4, CDC25B, SLC25A20, RP11-989E6.13, PAX7, ALX4, SSTR5,
BNC1, FAM53A, RP5-961K14.1, FSCN1, HMX1, POP1, ALG1L6P, PKM, SUMF2, AL021546.6, ULBP3, EIF5A, MROH6, PSPHP1, RP11-5P18.10, RP11-146E13.5, ACLY, CS, CAPN1, KLK6, HDGF, TLX1, IRAK1, TIGD3, KRT9,
RP11-343C2.11, VLDLR, TAGLN2, BNIP3P11, HMGA1, MTSS2, MSN, ANXA8, DUSP5P1, PTBP1, SLC25A5P5, TEX19, SEPTIN9, XPOT, TUBB4B, RPS11P5, ANXA2P1, C1QL4, RFWD3, LAMP1, HOXD12, NHSL3, KLK14, INHA, XRCC6P2,
N4BP2L1, FPR2, GARS1, GOT2, MTX1LP, AC005336.4, CCT5, TKT, ZNF572, GPS1, MTERF1, MYBBP1A, GPC1, ABHD17AP4, IQCJ-SCHIP1, YWHAZP2, SSU72L5, SACK1H, ESPL1, KRT8P14, YWHAG, GTF2IP5, TRMT44, SSU72L2, FTH1P16,
RANGAP1, METAP1, LHX3, EDN2, ARHGEF5, SRP9P1, AC018641.7, CCDC71, CIAO1, SPATA9, POTEF, B4GALT3, HNRNPK, MYBL2, ARTN, ARF3, TSSK5P, SAPCD2, CRYBB2, ITGB4, FAM201B, PSAT1, YBX1P2, HOXD13, TRIR,
PFN1, HOXC13, SPR, RP11-603B24.2, FOXM1, ARHGAP23, SMKR1, RP11-540B6.2, PPIAP9, UGT1A3, RP11-550F7.1, PRPS1P2, MYO1E, NKX1-2, RP11-500M8.7, KRT18P28, G6PD, UBQLN4P1, KRT74, HMGA1P8, FERMT1, MYOF, HSPE1P3, RP11-216L13.21, TTC7A,
RP11-244F12.1, RPL9P29, RP4-641G12.4, ISG15, CHCHD2, CHMP4B, EMX1, SPX, B4GALT5, RP11-214O14.1, NUP210, EIF4H, MYH9, HOXC10, RP11-571M6.15, RANP1, RP11-274B21.4, HTR6, UCN2, HNRNPA1P26, POLD2P1, CTNNBL1, CCT6A, TPD52L2, FIBCD1,
DEFB126, EIF4G1, YBX1, EIF3C, MOCOS, UGT1A6, HNRNPA3P12, DHCR7, MMP14, CHCHD2P8, CCT5P2, PRSS8, AP1S1, ALDOA, AC090945.1, ITGA6, MARS1, RPL7A, RPS6KA4, ZNF263, KRT8P13, RP11-565P22.6, HOXC9, LAMA5, IGFL1P1,
MICALL1, PCNPP1, RP11-266K4.1, POM121, RALB, VAV2, NPLOC4, AP1B1, LMNA, ACTBP1, HNRNPA3P10, ADGRG1, TP53TG5, TUBA4A, NARS1, AMIGO2, STAT1, PDIA3, SDSL, CDV3, GAPDHP65, SCDP1, TFAP2C, AEN, NECAB2

Transcription factor: IRF5 (interferon regulatory factor 5)
